Organism: Homo sapiens
Source: ChEA3 tissue library, brain
Content: genes co-expressed with the factor in samples of this tissue

Co-expressed genes (300):
RAPGEF5, PREPL, MTURN, DNM3, PSD3, REPS2, AK5, SORL1, SPOCK3, HLF, PRKACB, PPP1R16B, ZNF365, ITPR1, DNAJC6, PPP3R1, GLS, ATP8A1, ARFGEF3, NALCN, NAPB, SLC24A2, GAS7, GABRB2, MAP3K5,
KCNA2, ADAM22, NR3C2, CNTN1, CADM2, LANCL1, AKAP11, CLIP4, SCN2A, NR1D2, SV2B, PRNP, KLF9, CPE, HPCAL4, GABRA1, GABRG1, GABRG2, PEX5L, ST8SIA3, LONRF2, KCNQ5, FRRS1L, SERINC1, DOCK9,
TMOD2, SYN2, SECISBP2L, SPARCL1, ATP2B2, PRUNE2, IPCEF1, GABARAPL1, CHN1, IGIP, DLG2, DIRAS2, SNAP25, SLC7A14, RGS7BP, NECAB1, NAP1L2, CNTNAP4, COBL, SPTBN1, KIAA0513, NIPAL3, FRMPD4, NEGR1, NSF,
VSNL1, OPCML, IDS, PPP3CA, ACSL6, NEBL, PPP2R2C, MYO5A, PRKCB, DLGAP1, KRT222, SGIP1, CALM1, SNAP91, ERMN, MYRIP, PRKCE, SYNPR, TLCD4, CLCN4, ATP9A, RAPGEF4, EFR3A, EPS15, DOCK3,
MAPK1, CACNB4, GDA, STXBP5, FGF1, GRM5, TTLL7, GRAMD1B, SOWAHA, GPRASP1, KCNA1, SCN2B, ARHGAP20, KCNK1, PRKAR1A, PDZD2, OGFRL1, TACC1, SYT11, HTR5A, GUCY1B1, GPR158, CALN1, MICU3, KCNH1,
SLC4A10, TRIM2, LDLRAD4, KCNMA1, VXN, HSPA12A, PLCL1, SORBS1, SERPINI1, HCN1, KIF5C, RIMS1, RAB11FIP4, PI4KA, RBFOX1, CAMK4, TPPP, PKP4, ARHGAP26, RASGRF1, CHIC1, MAP1A, RGS7, GABRA4, GABRA2,
STXBP5L, JADE2, CNKSR2, HIVEP2, SLC6A1, KBTBD11, KCNJ9, OMG, KCNAB1, RNF11, TNR, YPEL2, DTNA, ATP1A2, KCNC2, NCOA7, UNC13A, ATP2B3, SLC12A5, SH3GL2, RAB6A, CLASP2, PDE4DIP, GAD2, ARHGEF9,
TMEM144, PLPPR4, NDRG4, RTN3, PPM1H, CRYM, KIF5A, PPM1A, PLP1, SLC60A1, ERICH3, MFSD6, PJA2, LMBRD2, YWHAG, MOAP1, ADGRF5, SH3GL3, NPTN, DKK3, RCAN2, GRIN2A, ATP1A1, CAMK2A, PTPN11,
SIRPA, SPTAN1, RTN4, CPEB3, AQP4, RAP1GAP2, SLCO1A2, GABBR1, ATP2A2, YWHAH, ATXN1, SMARCA2, OSBPL1A, CLVS2, SCN8A, ATP2B1, RAP1GAP, PLCXD3, MAP7, SEPTIN8, CLSTN1, MRTFB, UNC13C, BCAS1, OPALIN,
RASGEF1A, CPLX2, PTK2B, GRIA2, FMNL2, JAKMIP1, PPP3CB, ETNPPL, NCS1, ANKH, SPTB, PCDHGC5, OGDHL, ARAP2, NRXN1, ARHGEF12, RYR2, NDFIP1, SPTBN2, LRRK2, C1orf115, LSAMP, PNMA2, LMO3, NCDN,
CREG2, SUSD4, PURA, RAB6B, EIF4A2, CDC50A, SYT1, PHF24, CDYL2, DYNC1I1, RGS4, BCL2L2, SYP, GLUD1, ANK2, ENDOD1, MOBP, ENPP4, GUCY1A2, SGTB, AJAP1, NAP1L3, OPTN, WI2-1896O14.1, EDIL3,
CNTNAP1, BSN, KCND2, RXFP1, SLC6A17, AMIGO1, VPS13D, MINK1, DNM1, C11orf87, SNPH, CRACDL, XK, INPP4A, UHMK1, ANKS1B, SLC1A1, ASTN1, SYNE1, SULT4A1, ATP6V1C1, DOCK4, ZNF25, PACSIN1, PITPNM3

Transcription factor: MBNL2 (muscleblind like splicing regulator 2)
